MAZ (MYC associated zinc finger protein)
Homo sapiens, ChEA3, ReMap ChIP-seq library

Content: genes near the strongest ChIP-seq peaks of the factor, merged over experiments

Putative targets (1454):
MIDN, CIRBP, ATP5F1D, CBARP, CIRBP-AS1, JUNB, FAM174C, MIR5684, MIR661, PPP1R14B, FKBP2, PLCB3, PRDX2, LAMA5, VEGFB, UPK2, CD151, BCL9L, FOSB, MIR23A, MIR27A, MIR24-2, KLF16, CRACR2B, CIC,
MIR4530, DNAJC4, ZFP36, ERCC1, MIR4492, FBXL16, PLEKHG2, ERF, LINC01977, PNPLA2, CCDC85B, FIBP, RNASEH2A, METRN, WDR24, JMJD8, POLR2L, RHOF, TRPT1, TSPAN4, STUB1, LINC01089, NUDT22, SETD1B, RN7SL688P,
PLEC, PPM1N, CBX4, REXO1, RHBDL1, SLC16A3, MIR6787, ARID3A, CTSW, GPR137, HEXIM1, ANTKMT, KDM6B, KISS1R, RHOT2, IER2, STX10, SNORA52, RPS21, NANOS3, TMEM88, R3HDM4, PIDD1, PIM3, RPLP2,
PLCD3, CLDN6, EFEMP2, FOSL1, LENEP, ZBTB7B, MIR6088, ACBD4, THOC6, ACTB, TNFRSF12A, CXXC5-AS1, HCFC1R1, RTN2, WDR90, MIR6821, CYB5D1, DBN1, EFNA2, FLAD1, CLDN9, CXXC5, GSK3A, PIEZO1, MIR4258,
CCDC106, CKS1B, LAMA5-AS1, SHC1, PER1, PHF23, HAGHL, CCDC78, CBX8, FASTK, SSBP4, ISG15, HES4, FAM89B, ZNRD2, ZNRD2-DT, DVL2, CDK5, ZNF581, GABARAP, ZNF580, BBC3, TMUB1, MIR3188, JUND,
MCRIP2, LTBP3, HEXIM2, EHBP1L1, PRR7-AS1, KIFC2, ZFTRAF1, METTL26, MIR6883, SLC4A2, EFNA3, NR1D1, MED29, PAF1, AGAP3, PRR7, EXOC3L4, NEAT1, FOXH1, CYSRT1, PPP1R16A, CRIP1, RNF224, SLC34A3, VAMP2,
RNF208, EFNA4, MIR3190, RARA-AS1, AGRN, VASP, RNU6-9, MAFG, MED16, MILIP, CCDC57, CFL1, TEDC1, SEMA3B-AS1, SEMA3B, NOL3, CDT1, U2AF2, LINC00963, MIR324, GREP1, ANKRD13B, MKNK2, ABHD17A, SIRT7,
HSF4, MIR612, PPP1R9B, MALAT1, ZNF784, TUBB4B, ISYNA1, DLG4, SGCA, GLIS2, GIT1, PCYT2, ELP5, OGFR-AS1, BAD, SLC25A22, MIR6872, OGFR, NPDC1, CNN2, ACTG1, NAB2, TLCD1, FAAP20, WFIKKN1,
ID1, NEK8, PERM1, NEMP1, ENTPD2, CTDNEP1, IQCN, TRADD, RNU6-2, LINC00677, PANO1, CLCF1, MIR3193, TMEM259, CRIP2, ACADVL, FBXL8, GPX4, TNFAIP2, NPB, TNRC18, BICDL2, AP1S1, GPT, TCEA2,
POLR2E, HES7, SOX18, SNORD4B, LTBP4, ZFP36L1, COL9A3, SNORD42A, MUS81, KLHL17, PYGO2, NOC2L, MGAT4B, FUT7, ABCA7, ZNF512B, RARA, SQSTM1, SNORD4A, MRGBP, CCDC9, PLEKHN1, MIR4653, PRR19, ASIC3,
PIP5KL1, PKMYT1, NTMT1, MIR6808, NDOR1, TMEM203, UCKL1, DVL1, EPHA2, ADAM15, ABCA2, MATCAP1, SFXN3, PDZD7, LSMEM2, ST6GALNAC4, MIR212, MIR132, ALYREF, TAS1R3, SNORD42B, C8orf58, IRF2BPL, TPRN, FSCN2,
SLC33A2, AHNAK, LINC02908, SNORD118, SERPINE1, ISG20L2, TRIM47, METTL25B, BEST2, ANAPC11, CIMIP2A, DPM2, PTMA, APRT, LRRC25, LINC02288, MRPL24, KCNK4, HIC1, RGL2, TONSL, TRIM7, ALOXE3, NPW, ZNF598,
TMEM107, NHERF2, RPL23A, NDUFS8, PAFAH1B3, PYCR1, ZFPM1, RN7SL219P, CSNK1D, CPTP, INTS11, NRSN2-AS1, NRSN2, PDLIM7, LMNA, TAPBP, C12orf57, VGF, DCST1-AS1, RNU7-1, GRIN3B, ZBTB7A, GLIS2-AS1, PDLIM2, UCKL1-AS1,
SCRT1, OVCA2, WBP2, TRAF4, MROH6, RAB34, HSP90AB1, BAHCC1, MEX3A, CUTA, SAMD14, PHPT1, PSD, MIR4740, SYNGAP1, MIR6747, ESRRA, ARHGAP45, LINC01970, PRCC, ARHGDIA, WDR18, EEF1G, DBP, NFIC,
FBXL15, MIR7113, CATSPERZ, PTPN6, ZMIZ1, TBC1D17, ATN1, TRIM41, MIR4638, ALDH3B1, LINC01962, SPACDR, LBHD2, MIR6813, SAPCD2, COL1A1, MAFK, RN7SL619P, MAMDC4, ZMIZ1-AS1, STPG3, TRIB3, ZNF628, AJM1, NAPRT,
HOXB4, RNU6-1238P, MIR6727, MIR10A, IL11, GRINA, DGAT1, MIR181C, IFRD2, MIR4691, PNKP, MIR1244-1, JUP, AKT1S1, FERMT3, LZTS2, SOCS3, SAMD11, NR4A1, HOXB5, SKI, BSG, ZBTB22, MIR181D, MYADML2,
LRCH4, ACAP3, ASIC4, NRARP, FSCN1, NR2F6, SOX12, PUSL1, FBXO24, LRRC45, PTOV1-AS2, TRMT112, PRDX5, ZNF865, CENPX, MIR1199, PGAP6, ST6GALNAC6, STPG3-AS1, ADSS1, ATG101, C19orf67, PPFIA3, RPS16, C9orf50,
C19orf73, SAMD1, RN7SKP239, RAC3, MNT, MIR126, MISP3, MAPK11, NAT14, SUPT5H, HR, SAMD10, NELFB, NAA80, GPS2, HYAL3, MIR6834, CRABP2, TUBB, PHF1, KCNK7, GADD45B, MDC1, CCAR2, TMEM190,
EXOC3L1, EMD, DCST2, DCST1, SPAG7, P4HB, WDR46, SNORA48, MLLT6, CUEDC2, AGPAT1, BTBD2, RNF5, PFDN6, RGS19, PRRT2, ATP6V0C, SNORD10, MIR5787, EIF4A1, CD68, PLP2, SNORA67, OPRL1, MIR1229,
MIR6833, REEP4, TUT1, HSPB1, GARIN5B, MIR4749, NIBAN2, FLNA, TIGD5, MIR4647, EIF5A, RNU6-384P, IRF3, VEGFA, DDA1, SAP25, NME4, WDR81, AGER, HOXB3, CD63, HOXB6, MIR6864, MARCHF9, MIR22HG,
AHDC1, PPP1R18, BCL2L12, ABHD8, SSC5D, CFD, MSL1, MIR5189, B3GNT9, PRPF6, CEND1, NAGLU, BORCS6, PAGR1, MIR6865, MIR4726, TONSL-AS1, CLDN7, INF2, CISD3, CDK4, GSDMD, PAQR4, NACC1, SLC67A1-AS,
CCDC88B, MIR6782, ISOC2, MXRA8, PTOV1-AS1, RNA5SP440, RPL10, MAZ, UNC93B1, MIR6873, FIZ1, CDC37, GNAI2, DCXR, MPDU1, PFN1, EEF1D, KAZALD1, HSD17B1, CDC42BPG, SLC67A1, C11orf68, SYNGR3, ODAD1, SHMT2,
MIR22, TOR4A, MIR7155, PDE4A, PCOLCE, SCYL1, FSTL3, TRMT1, MBLAC1, CEBPB, MIR6721, MIR6848, MIR4734, DRAP1, NRM, BCL3, PTOV1, E2F4, EMP3, RPL18, PRMT1, CIAO3, ATXN7L3, MIR3189, PBX2,
SPHK2, TAF6, MTA2, AGPAT2, MIR6835, CNPY4, TSC22D4, CEBPB-AS1, ENO3, NXPH4, TMEM198, HMGA1, TCIRG1, POLD4, CHPF, PBXIP1, PRICKLE3, MPG, PCOLCE-AS1, SERTAD1, RHBDF1, SNORA70, FGFRL1, MDC1-AS1, LIN7B,
SNHG19, SNORD60, TRAF7, YIF1A, SLC35B2, DPH1, EHD1, TFAP4, CA11, RECQL4, MIR146B, ZNF524, MMP25, MIR6893, BAIAP3, LRRC14, ENO2, LRP1, MED24, SHKBP1, FTL, GFER, NOXO1, NEURL4, TBC1D10C,
MRPL28, ORAI3, TPGS1, TMEM151A, COX6B2, USP5, CDCA3, SETD1A, EGFL8, LSM4, MVP, EDF1, NES, FLT3LG, DUSP1, ROM1, GIPC1, UNC13D, PLXNB2, EGFL7, TPI1, FBXL18, PROCA1, STK11, DAXX,
TLCD2, MIR4292, EML3, HDAC5, SEPTIN1, SLC52A2, MIR4750, AMDHD2, RDH5, EFNA1, CDC34, FBXL19-AS1, TMEM184A, ABHD15, GLI1, FBXL19, TMEM105, UAP1L1, UBE2I, DECR2, RNF223, CD248, CATSPERQ, P3H4, MAGIX,
SBNO2, TMEM238, FKBP10, KREMEN2, SENP3-EIF4A1, HYAL1, GMPPA, CABLES2, COXFA4L2, MIR4688, PPP1R13L, HCN2, MIR192, TRIP10, POLR1G, IGFLR1, GPR108, FGFR3, AGAP2, CNIH2, MIR194-2, TBC1D24, MIR6775, PSENEN, SENP3,
SACK1E, CTDSP1, MDK, U2AF1L4, IER5L, MIR6791, PTK6, HYAL2, CCND1, RPL28, DAZAP1, ZBTB42, LKAAEAR1, HOXB8, RARG, TBL3, SMAD7, GZMM, SNORA78, NOTUM, SNHG9, RNF151, ANO8, SYT5, RPS2,
MYO1C, CD7, GTPBP3, ZNF48, MAP7D1, OCEL1, MIR8085, SMIM29, HM13-AS1, MAPK12, TUSC2, PAM16, PPT2-EGFL8, TRAPPC3, YBX2, SRMS, GDF11, FNDC11, TM7SF2, SLC2A4, LTC4S, ELANE, PDGFA, UBTF, PPT2,
TP53I13, NYAP1, LSM2, LRRC23, SDC4, TECR, VASN, TRIM8, DNAAF3, CYC1, SNORA64, BHLHE40-AS1, AKT1, RIN1, ZNF526, PRRT1, SLC26A1, FLOT1, IER3-AS1, DEDD2, TMEM250, HRC, SNORA10, SOX15, MIR194-2HG,
ID3, HSPA1L, HSPA1A, SLC50A1, DDIT4, SREBF1, MIR6784, COASY, CHMP2A, SSNA1, MIR3132, RN7SKP175, CDC42EP1, THRA, LINC01273, UNC45A, LIN37, OAZ1, JSRP1, ANAPC2, MAP3K11, DDIT4-AS1, SIX5, HDDC3, C20orf181,
IER3, BABAM1, ZC3H3, PCNX3, TNNI3, PPP4C, MIR26B, GPSM3, BHLHE40, ALDOA, RPL13A, KMT5C, HMG20B, NTN3, STAT6, MIR4257, MAF1, MAST1, INHBE, RTN4RL1, UBE2M, ITGA7, BLOC1S1, ZNHIT2, RNU6-993P,
PPP1R35, MZF1-AS1, B3GAT3, FBXL6, PTBP1, UBC, SPATA2L, MFSD12, FOS, MIR5188, TSPAN31, IRF2BP1, MIR6807, RNF126, ITGB7, MIR4505, MXRA7, NDUFB10, MIR5088, TNFRSF1A, GAMT, SNORD32A, PYCR3, TBX6, ENTREP3,
ACAP1, MIR6737, TMEM91, DM1-AS, LINC01730, DMPK, SCAMP3, ADAMTSL4, TGFBR3L, VARS1, SERTAD3, HNRNPL, RN7SL391P, SNORD33, CLIC1, RALGDS, TNFSF13, MSH5, LDB1, HNRNPF, SNORD34, RABL6, MSH5-SAPCD1, CRTC2, TMEM145,
MRPL43, ZNF213-AS1, MAP2K7, ZNF771, SNORD35A, MIR6726, KCNH2, TRIM28, MRPL34, CCDC183-AS1, MIR1181, DPM3, IL40, MIR4710, TWNK, BRMS1, LMNTD2, ABHD16B, BAX, SNAPC2, MXI1, RASSF7, MOSPD3, SLC29A1, SWSAP1,
STRN4, MYL11, TGFB1, STMN3, RTEL1, HCN3, RTBDN, FKRP, ENTPD8, LINC01836, RN7SL236P, MIR6805, RPS15, RN7SL525P, SCAMP4, ABHD14A-ACY1, RPL3L, TNNT1, PALM3, CLK2, PRSS57, CYP27B1, CHRM4, ADAT3, RTEL1-TNFRSF6B,
PCBP4, RASSF1-AS1, TLE5, ANKMY1, ZNF213, MBOAT7, TSEN34, RNPEPL1, TBC1D10B, GPAA1, SLC25A39, MIR647, CBX2, ARMC7, RAB1B, TAFAZZIN, GPS1, CREB3L4, APC2, RPS11, WDR97, PIH1D1, DDAH2, PCGF2, RN7SL473P,
BAZ2A, KCNN4, TRPM4, C3, TNFRSF14, B4GAT1, C1QTNF5, B3GALT4, ALDH16A1, VPS28, HES3, RFNG, GNB3, ACY1, ELMO3, LINC01775, ABHD14B, ABCB8, SPSB2, ICAM5, SHARPIN, SCAF1, TMC6, SLC39A1, IL11RA,
LINC01270, DNASE1L1, CDKN1C, SNORD35B, PRX, MPV17L2, SNORD96A, IDUA, MRPL49, LRRC8E, TMUB2, DGKQ, MIR6750, PDK2, MCM7, MIR4758, FAU, ABHD14A, ANKLE1, ASB16-AS1, CDC25B, PPRC1, AP4M1, SNORD95, NFKBIE,
CENPB, TMC8, PRTN3, MIR6757, SLC25A11, USHBP1, MIR6847, TILAM, BTBD19, PLEKHH3, DYNLT4, RNA5SP463, PRKCZ-AS1, SNORD3J, MIR4648, ESYT1, AURKAIP1, ZC3H10, CTXN1, PRKD2, TLE2, NOS3, TNFRSF14-AS1, RNF167, SLC16A5,
TPD52L2, MLX, RNY4P36, NFKB2, PHLDA2, MFRP, GALT, HSPA1B, CHD3, TUBB3, C20orf204, MIR200CHG, SIGMAR1, RN7SL600P, EEF1AKMT3, IFI30, RRAS, VPS9D1-AS1, SFTPC, CARNS1, RPL41, GADD45GIP1, MIR4745, MIR1914, NUDT18,
JMJD6, METTL23, EPN1, LGI3, EXOSC4, KMT2B, ICAM4, MADCAM1, ICMT-DT, ZBTB46, CYBA, RN7SL353P, MIR210, MIR150, RN7SL499P, RNF26, ICMT, C2CD2L, NAA38, PRR36, LAMTOR4, RASSF1, MIR6753, MIR210HG, MIR3960,
CDK9, LRRC56, HRAS, GDF15, ZMYND10-AS1, MIR200C, ATG9B, S100A1, NACC2, LRRC24, MIR425, H2AX, PTMS, PLPPR2, PALM, FMNL1, NDUFAF3, CCDC183, SIVA1, NOXA1, MIR7114, HOXB-AS2, ALG12, MIR191, ZNF358,
EXD3, GET3, RAB3A, YPEL3, S100A16, S100A13, MCOLN1, MOGS, CAMTA2, GNG8, TSC2, TLCD3B, ZNF385A, S100A14, DAND5, MAP3K14-AS1, METRNL, MAN1B1-DT, CHTOP, MIR33B, TMC4, GAPDH, MIR141, PLK3, SRRT,
GBA1, SEPTIN9, ZBTB45, MAN1B1, HES5, MLF2, SPACA4, EPOR, METTL1, GNB2, MIR6777, VESTAR, FBRS, CRELD2, MIR6875, NHERF1, MIR3615, NTHL1, RAD23A, CCDC9B, PRCD, BCAR1, TMEM141, MIR4321, TEKTIP1,
ZFHX2, THTPA, CEMP1, MIR5004, KRTCAP2, HSPB6, TRIP6, DHX16, DALRD3, HSD3B7, MIR6829, PROSER3, DUSP28, TRIM46, MYMX, CLIC3, PAXX, C19orf25, GRN, ETFB, TRIM65, MVD, SH2D3C, MIR4690, SNAI3-AS1,
CASKIN1, DOK3, MIR6749, PTGIR, MIR3178, MRPL53, GIGYF1, AHNAK2, NAT16, PHLDA3, RNU6-131P, MIR92B, SIPA1, FRMD8, RAI1, TCAP, UFSP1, MIR328, SLC2A1-DT, MUC1, AMH, DENND4B, MICALL2, PGP, SLC2A1,
WDR6, TNS2, BRICD5, NALT1, MIR4674, DNLZ, NOTCH1, PSMG3-AS1, GATD1, PIGQ, NHLRC4, MIR3187, CNTNAP1, WBP1, TSEN54, TRIR, PSMB3, TRMT61A, AP3D1, TTC31, AZU1, PRKACA, HDGF, DOT1L, RAB26,
TNK2-AS1, MAN2A2, SYP-AS1, CCDC142, RACK1, DMWD, CASKIN2, ASPSCR1, RNA5SP392, PPP1R3E, TBX2-AS1, FPGS, INAFM1, LINC02875, DNAJB2, PRR14, PTGER1, AP5S1, FHOD1, REEP6, PCSK4, MAPKAPK3, BCL2L2-PABPN1, CNOT12, PPP1CA,
LINC01971, C8orf82, PNMT, PLPPR3, CISH, PANK4, PPP1R37, SPEF1, FCGRT, PRR35, MIR6768, TUBA4A, RPS6KA4, MLST8, SLC17A7, MIR6515, LINC01220, MSRB1, EML2, LLGL2, TMEM150B, MEF2D, GEMIN7-AS1, CLDND2, INAFM2,
GPSM1, PPP1R27, MIR4309, TRAF2, ADAMTSL4-AS1, TMEM134, DPAGT1, VPS18, PPDPF, RN7SL513P, MARK4, GEMIN7, HSD17B8, CALR, RN7SL836P, NECTIN2, MIR1909, ARHGEF17, MIR152, C10orf95-AS1, RAB40C, E4F1, CSRNP1, ICAM1, PLXND1,
LCNL1, HOXC-AS2, CCL27, PSMG3, MC1R, LYL1, HOXC-AS1, CCR10, ZCWPW1, HOXC9, COPZ2, GIPR, AURKB, MTX1, SERPINH1, INO80B-WBP1, LY6G6C, INO80B, MIR4754, GJD3, CKB, ANKRD9, S100A5, THBS3, GRB7,
RPS5, GFUS, TBX2, MIR639, MEPCE, PDGFRB, GANAB, G6PC3, ZFP36L2, MIR219A1, VWA7, HOXB9, RNU6-927P, PGS1, DNAJB1, RXRB, NCAPH2, RN7SL566P, TLE3, SYP, RPS6KB2, ZNF296, MAP3K6, MCRIP1, SLC39A7,
EML2-AS1, S100A6, LMF2, CHD4, ID2-AS1, LINC02298, TAGLN2, RING1, PRSS8, HOMEZ, PNPLA6, ABHD15-AS1, SPRYD3, MIR4692, SHISA7, SNHG32, SLC25A45, SCO2, ZMYND19, HES1, ZMYND10, PIK3R2, ASB6, PTPRCAP, GIPC3,
EHD2, ZNF205, MIR196A2, MIR106B, BMP1, MIR4658, RPS6KB2-AS1, NOL4L-DT, MIR153-1, LINC01126, MIR93, MIR4761, RNU6-850P, ARAP1, KIF22, BCL2L2, SLC22A31, GASAL1, P3H3, MIR642A, RNY4P10, STARD10, GSE1, MIR25, HOXC6,
HROB, PTGDS, MIEN1, CORO1B, RN7SL262P, C10orf95, PEDS1, CAPN10-DT, LINC02166, CAPN10, JTB, SNORD48, ZNF837, MISP, RPS9, LASP1, PEDS1-UBE2V1, MIR6751, LMNB2, RPL29, CDR2L, ID2, ZNF276, MZF1, TYMP,
HDAC10, PSD2-AS1, SAPCD1-AS1, ARMC5, SEMA4C, SAPCD1, ARHGEF19-AS1, ATG16L2, ADCK5, S100A3, KAT8, RNU5E-6P, CLBA1, SYS1, TMBIM1, TMEM205, FLYWCH2, IER5, PDXP, FXYD1, AP2M1, VPS9D1, JADE2, MPIG6B, RNF225,
RAB3D, MYRF, SNORD59A, INTS5
